# FOXD4L1 (forkhead box D4 like 1)

Organism: Homo sapiens
Source: ChEA3 tissue library, circulatory
Content: genes co-expressed with the factor in samples of this tissue

Co-expressed genes (300):
CYP4F33P, FRG2JP, GREP1, AKR7A3, FAM156B, CATSPERQ, RP11-392E22.9, GNG13, RP11-811I15.1, TAS2R2, CCER2, TMEM89, FBXO41, UCN2, RP1-34B20.4, FBXL6, CDK3, DND1, TBC1D3H, PAQR6, RPL39P34, DFFBP1, SLC66A1, RP11-96L14.8, KLHL17,
RECQL4, RP11-392E22.5, C1orf159, KHDC1L, MT1JP, PPP1R16A, TUBB8B, PFN1, CYP4F29P, RP11-145A3.4, CCNE1, DDR1, TRAF4, WASH7P, MIIP, CHMP1A, C1QTNF12, AC090945.1, ENTR1, SEPTIN14P12, SLC25A39, ZNF408, ADGRB1, CNIH2, ADRM1,
PPFIA3, FAM229A, CLUH, NMD3P1, DDX27, RARRES2P6, ARHGAP33, DRC10, GRIN2C, USP43, SNX8, NOC2L, HESX1, ACY3, SLC4A2, SP5, CDC42BPG, RP1-228P16.1, GPRIN1, RHOT2, RBM11, CCDC74B, RP1-63P18.2, ENO1, BOP1,
RP13-644M16.1, HMSD, TMEM222, GSS, LRFN1, SLC35H1, ATAD3A, ARHGEF16, CCDC74A, RP11-173M1.5, SMYD5, RBM22P3, ACTL7B, RRP9, PRR22, TRIML1, CD70, CTAGE4, ZMYND19, SIRT7, MLF2, PERM1, ATAD3B, CTD-2545M3.6, OTX1,
TMEM191B, CLPTM1L, KPTN, NOP2, FBXO17, SPMAP2, RNF126, UGT2B7, HCN3, ARHGAP39, SLC26A10P, CAPSL, CXXC1, ATXN7L2, CNTROB, CSPG5, LARGE2, ROPN1L, STK11IP, TRMT61A, RP13-685P2.7, ACD, CLDN9, BEGAIN, TSSK3,
ENTPD2, DPH2, DDX11, FBXL16, TP73, DECR2, UBE2FP1, E2F1, GPR3, HSPBP1, PKP3, LRTM2, LRFN4, RP11-468E2.6, TOMM40, CA10, RSPH1, MRGBP, RGS20, BCL2L12, PLEKHN1, CYC1, NELFCD, LSR, UCK1,
RCE1, ATP5MC1P4, SDC4, PAX2, TBC1D25, CTC-448F2.6, ZBED2, MT1E, WRAP73, AC004840.8, TUBB8P7, CLPSL2, OVOL2, BSG, C1orf216, BRD9, RNF220, CELSR2, BCL7B, RP11-551L14.8, NCAPH2, AC254788.1, RP11-501C14.7, ARTN, NME2,
FRMD8, ASIC3, MANEAL, PDF, LHX1, MECR, SPEF1, GPBAR1, SLC52A2, RIPPLY2, MNX1, SPOUT1, CENPT, S100A2, B4GALNT1, OR2AT1P, KRT83, ADISSP, PEMT, ELFN2, ELFN1, CCNO, KLHDC4, TMUB1, RPL8,
NSUN2, DEF8, ERI3, NUDC, GRK6, HSD17B10, NOP56, EMC9, CTU2, RSPH4A, FBXO2, METTL1, AIFM1, PAXX, MRPL38, UBE2S, PDZK1IP1, CCDC17, ALPG, ZBED10P, HRAS, MAD2L2, RALY, NOTUM, SACK1B,
RRP1, RNPS1, PTGES2, DOHH, DNAAF3, SLC48A1, TERT, TRAIP, KATNB1, CCDC137, STRA13, RBFA, RPS6KA1, MTG2, CYREN, HENMT1, LRP5L, DNTTIP1, SPDYE17, DKC1, CEP131, KRT32, PUSL1, PDRG1, C19orf33,
NFS1, MVD, ZNF593, MRPL12, TELO2, ACOT1, AC012358.4, SLC25A10, NOC4L, DNAI1, RP4-800M22.1, FAM174C, CYP27B1, EOLA2, RP11-109N23.6, HMG20B, TIMM17B, MYBL2, FO538757.1, RPUSD1, ZNF335, DBNDD2, RIPK4, LAS1L, CNPPD1,
IL22RA1, RP11-22B23.1, ELK1, COL11A2, POMGNT2, TMEM86B, AQP8, IRAK1, NSMF, PYCR3, NSUN5, SPATA33, SYT8, NETO1, TIGD3, RHBDD2, PAQR4, C8G, TMEM54, ADCK5, TENT5B, AP1M2, GPATCH3, TAF6, RHOF
